# meiotic cell cycle process involved in oocyte maturation

Organism: Mus musculus
Source: Gene Ontology annotations
Aspect: biological process
Evidence codes: IDA direct assay; IMP mutant phenotype

Any meiotic cell cycle process that is involved in oocyte maturation.

Genes annotated directly (5):
- Npr2 (natriuretic peptide receptor 2): involved in, IMP PMID:22696190; IMP PMID:22987720
- Ednra (endothelin receptor type A): involved in, IMP PMID:19111534
- Lsm14b (LSM family member 14B): involved in, IMP PMID:37083226; IMP PMID:37481122; IMP PMID:37578641; IMP PMID:37889087
- Nppc (natriuretic peptide type C): involved in, IMP PMID:22696190
- Edn1 (endothelin 1): involved in, IDA PMID:19111534

Identifier: GO:1903537
Parent terms: is a meiotic cell cycle process; part of oocyte maturation
